Organism: Aspergillus nidulans FGSC A4
Source: Gene Ontology annotations
Aspect: biological process
Evidence codes: IEA electronic annotation

Genes annotated directly (1):
- ANIA_05192: involved in, IEA

Further genes annotated to more specific terms (10):
AN5861, ANIA_00981, ANIA_01014, ANIA_01968, ANIA_05000, ANIA_06435, ANIA_08117, ANIA_08280, mfp, pxa1

GO term: very long-chain fatty acid metabolic process
The chemical reactions and pathways involving a very long-chain fatty acid. A very long-chain fatty acid has an aliphatic tail containing more than 22 carbons.
Identifier: GO:0000038
Synonyms: very long chain fatty acid metabolic process; very-long-chain fatty acid metabolic process; very-long-chain fatty acid metabolism
Parent terms: is a fatty acid metabolic process
Child terms with annotated genes: very long-chain fatty acid catabolic process (4); very long-chain fatty acid biosynthetic process (6)
